Organism: Mus musculus
Source: miEAA, miRTarBase mature

microRNAs (3):
mmu-miR-3064-5p mmu-miR-3085-3p mmu-miR-5113

microRNA set: Cbwd1
